Organism: Homo sapiens
Source: Enrichr library Rummagene transcription factors
Set type: gene sets mined from supplementary tables of open-access papers
Resource: https://rummagene.com/

Genes (14):
- NR4A2 (nuclear receptor subfamily 4 group A member 2)
- RUNX1 (RUNX family transcription factor 1)
- YY1 (YY1 transcription factor)
- CREB1 (cAMP responsive element binding protein 1)
- BRCA1 (BRCA1 DNA repair associated)
- GTF2IRD1 (GTF2I repeat domain containing 1)
- ZNF354C (zinc finger protein 354C)
- HNF4A (hepatocyte nuclear factor 4 alpha)
- TFAP4 (transcription factor AP-4)
- SPIB (Spi-B transcription factor)
- HINFP (histone H4 transcription factor)
- KLF12 (KLF transcription factor 12)
- GATA2 (GATA binding protein 2)
- STAT5A (signal transducer and activator of transcription 5A)

Gene list: PMC9928866-Table1.DOCX-12-PITX3 PITX3
Study: PMC9928866
